Abnormal B Cell Morphology MP:0004939
Mus musculus, Enrichr library MGI Mammalian Phenotype Level 4 2024

Set type: genes associated with a phenotype
Resource: http://www.informatics.jax.org/

Genes (24):
- Pfdn1 (prefoldin 1)
- Bmf (BCL2 modifying factor)
- Rag2 (recombination activating gene 2)
- Fas (Fas cell surface death receptor)
- Cd3e (CD3 antigen, epsilon polypeptide)
- Copa (coatomer protein complex subunit alpha)
- Ebf1 (early B cell factor 1)
- Xrcc6 (X-ray repair cross complementing 6)
- Lyn (Lyn proto-oncogene, Src family tyrosine kinase)
- Ncoa3 (nuclear receptor coactivator 3)
- Tcf12 (transcription factor 12)
- Cd81 (CD81 antigen)
- Bcl2l11 (BCL2 like 11)
- Cd36 (CD36 molecule)
- Elmo1 (engulfment and cell motility 1)
- Ptpn22 (protein tyrosine phosphatase, non-receptor type 22 (lymphoid))
- Igll1 (immunoglobulin lambda-like polypeptide 1)
- Cyld (CYLD lysine 63 deubiquitinase)
- B3gnt5 (UDP-GlcNAc:betaGal beta-1,3-N-acetylglucosaminyltransferase 5)
- Flt3 (FMS-like tyrosine kinase 3)
- Cd83 (CD83 antigen)
- Jak3 (Janus kinase 3)
- Sash3 (SAM and SH3 domain containing 3)
- Cd79a (CD79A antigen (immunoglobulin-associated alpha))
